mmu-miR-3572-3p
Mus musculus, DIANA-TarBase v9

Targets supported by HITS-CLIP (2):
- Abhd17c (abhydrolase domain containing 17C)
- Zeb1 (zinc finger E-box binding homeobox 1)
